Transcription factor: POU2F3 (POU class 2 homeobox 3)
Species: Homo sapiens
Database: ChEA3 tissue library, osteoblast
Content: genes co-expressed with the factor in samples of this tissue

Co-expressed genes (300):
GCNT1P5, OR4F17, OR7E156P, TAAR4P, OTOP2, PRAMEF33, IGLV2-23, OR1I1, TEX101, RP11-641C17.4, LRAT, OR1D3P, OR2T35, RP11-583F24.3, OR1E3, RP11-693I21.1, RPL19P18, UGT2B27P, RP11-398J16.1, DNAJC19, DSCR4, TUBB8P4, SSX2, HBA1, ACYP1,
PRAP1, RP11-690D19.1, SIGLEC22P, PKP4P1, OR5BD1P, PRR23C, RP11-380D15.2, WNT10A, C19orf81, SERPINA2, TEX47, TARM1, RPL7P61, B3GALT1, RIDA, SLC22A10, RP11-169D4.3, AMMECR1LP1, OR5M13P, GSG1L2, PRSS29P, LGALS4, RP11-759A9.2, KRTAP10-2, RP11-613M5.2,
MTND2P12, OR7E145P, CTD-2396E7.7, LL22NC03-88E1.17, IGKV1D-17, INSM2, IGLV6-57, TRPM6, OR7A15P, RAB28P1, SNX18P23, IL23R, HNRNPA1P3, TPRKB, CETN1, ADAM2, RPL23AP36, DEFB105A, RP11-247I13.6, CRYBA1, UBE2WP1, CICP11, GSTA9P, BCL9P1, GU182352.1,
RPA2P2, GAPDHP51, RP3-344J20.3, ZNF648, RP11-521C20.1, TMPRSS11E, CTD-2037K23.1, KRT126P, LCE1E, TCEAL5, FAM30B, AC009541.1, RP11-496B10.1, CYP4F44P, MTCO3P20, AC090498.1, RP11-44M6.3, RP11-427E4.1, OR6C64P, RP1-101K10.4, OR4A5, RP11-134L4.2, MLIP, RP11-515C16.1, UGT2B28,
RP11-404F10.5, GOLGA5P1, KLK2, RP11-158I3.1, RP11-630H24.3, TRAJ16, DOCK8-AS1, ZNF965P, RNF19BPY, SOX14, MARK2P5, HMX2, AC004022.8, AC138623.1, TRBV7-7, AF228730.5, BCRP6, DHFRP2, DUXAP3, RP11-399L7.3, RP11-463J7.3, RP11-507F16.1, RPSAP65, TRAPPC2P7, AC009892.2,
AC079907.1, KRT18P43, RBMY1F, RP11-104D21.2, RP11-10F11.3, RP11-191L9.5, RP11-393B14.2, RP11-488I4.2, RP11-812E19.13, ELOCP12, ELOCP6, VN1R65P, CTB-49A3.1, FLT1P1, HMGN2P22, LOC401913, MED13P1, MTND1P17, OR4A21P, RHAG, RP11-12N13.2, RP11-368M16.8, RP11-424I3.1, RPL12P5, OSBPL9P4,
TRAJ42, OR51A8P, MTCYBP29, FRG2IP, OR4C7P, RP11-3K16.1, RP11-639F1.2, RP11-107P7.6, IGHV1-3, MTCO2P31, RPS23P6, RP11-98P2.1, COA6, RP5-1128N12.2, RBMY1J, GUCA2B, RP11-358D17.1, RP11-229C3.4, DYNLT2B, AC006326.3, AC073476.1, OR4F15, ARMCX7P, DEFB118, RP11-580P21.1,
RP11-321E2.8, RP11-321E2.9, RP11-432M8.9, NPM1P30, OR4C48P, REM2, AC010412.1, AC022405.1, CH17-124M20.1, RP11-263C16.2, TRIM60, LHX3, TEX13D, LGALS7, FEM1AP3, CTB-70D19.1, MTATP6P9, RP11-716D19.1, OR2AK2, SEMG2, LUZP6, OR2W5, FAM24A, ACTR3BP2, RAB44,
PNLIPRP2, AC055733.1, CKS1BP7, RP1-249H1.3, LYZL2, CTD-2014B16.1, MYT1, NCR1, C7orf33, KRTAP4-4, KGD4, POTEM, UGT1A10, ADGRE1, RP11-218F4.2, RP11-508N22.6, CTB-25J19.1, RP11-662I13.1, NDUFB3, KRTAP10-12, SS18L2, SV2C, CFAP141, C5orf63, PROP1,
APOC3, SATL1, SYCE1L, DEFB4B, IL22RA2, BORCS7-ASMT, HNRNPH1P2, RP11-603J24.7, NANOGP1, AP001052.1, RP13-726E6.2, RP11-38O14.5, RBIS, RP11-33I11.3, AC007969.5, CTD-2651C21.3, OLFM3, HMGB1P17, RP11-476I15.6, RP11-549A6.1, IFTAP, LMOD3, GNGT2, RP3-499B10.3, TRIM43B,
CTD-2062F14.2, OR7C2, LMX1A, GKAP1, RP11-210H10__A.1, RP11-54C4.2, RP11-123C21.1, RP11-3L10.3, CETN3, H3C8, RP11-633G11.1, RP5-1055C14.6, GPR149, AC006335.11, HMGN2P31, ZNF101P1, U82671.8, PRR34, ENY2, HHATL, MED30, RP11-10G12.1, RP11-270C12.3, FCAMR, BNIP3P27,
OTOL1, LRRC26, RP11-38C17.1, RPS23P1, CEACAMP9, DRD5, MEIG1, SLC2A4, RP11-229P13.2, RP11-570L14.1, CLK3P2, IMMP1L, PRYP3, CALHM6, KIAA1210, RP1-296G17.3, CDC26, KCNJ16, IGHD, AC138517.5, CTD-2290P7.1, TCERG1L, RP4-539M6.18, RP5-1107A17.2, VCF2
